Organism: Mus musculus
Source: MSigDB 2026.2.Mm, GO biological process

Members (18):
- Klhdc1 (kelch domain containing 1)
- Klhdc2 (kelch domain containing 2)
- Nemf (nuclear export mediator factor)
- Trpc4ap (transient receptor potential cation channel, subfamily C, member 4 associated protein)
- Fem1a (fem 1 homolog a)
- Fem1al (fem-1 homolog A like)
- Dcaf12 (DDB1 and CUL4 associated factor 12)
- Elob (elongin B)
- Klhdc10 (kelch domain containing 10)
- Cul4a (cullin 4A)
- Fem1b (fem 1 homolog b)
- Appbp2 (amyloid beta precursor protein binding protein 2)
- Eloc (elongin C)
- Elobl (elongin B-like)
- Cul2 (cullin 2)
- Fem1c (fem 1 homolog c)
- Rbx1 (ring-box 1)
- Klhdc3 (kelch domain containing 3)

Gene set: GOBP_UBIQUITIN_DEPENDENT_PROTEIN_CATABOLIC_PROCESS_VIA_THE_C_END_DEGRON_RULE_PATHWAY
ubiquitin-dependent protein catabolic process via the C-end degron rule pathway
Exact source: GO:0140627
